Organism: Homo sapiens
Source: Gene Ontology annotations
Aspect: biological process
Evidence codes: IEA electronic annotation

Genes annotated directly (2):
- SRSF1 (serine and arginine rich splicing factor 1): involved in, IEA
- TRAF3IP2 (TRAF3 interacting protein 2): involved in, IEA

GO term: protein localization to P-body
Any process in which a protein is transported to, or maintained at, a P-body.
Identifier: GO:0110012
Synonyms: protein localisation to P-body; protein localization to cytoplasmic mRNA processing body; protein localization to P body
Parent terms: is a protein localization to organelle
